# forelimb morphogenesis

Organism: Homo sapiens
Source: Gene Ontology annotations
Aspect: biological process
Evidence codes: IDA direct assay; IEA electronic annotation; IMP mutant phenotype; ISS sequence or structural similarity

The process in which the anatomical structures of the forelimb are generated and organized. The forelimbs are the front limbs of an animal, e.g. the arms of a human.

Genes annotated directly (4):
- NIPBL (NIPBL cohesin loading factor): involved in, IMP PMID:15146186
- TBX5 (T-box transcription factor 5): acts upstream of or within, IMP PMID:8988164; IMP PMID:8988165
- TBX3 (T-box transcription factor 3): acts upstream of or within, IDA PMID:9207801
- TFAP2B (transcription factor AP-2 beta): involved in, ISS; IEA

Further genes annotated to more specific terms (8):
WNT7A, ZNF358, IFT122, OSR2, VPS54, CACNA1C, TFAP2A, OSR1

Identifier: GO:0035136
Parent terms: is a limb morphogenesis
Child terms with annotated genes: embryonic forelimb morphogenesis (10); post-embryonic forelimb morphogenesis (1)
